Kinase: AURKB (aurora kinase B)
Species: Homo sapiens
Database: KEA3, BioGRID 2021 library
Content: binding partners from BioGRID

Interacting proteins (592):
AARS1, ABR, ACADM, ACCS, ACSL3, ACTC1, ACTL8, ADGRV1, ADRA1D, AFG2A, AGK, AHNAK, AIFM1, AJUBA, AK6, ALPG, ALPI, ALPP, AMOT, ANKRD17, ANLN, ANXA2, APP, ARF3, ARF4,
ARL1, ATAD3A, ATAD3B, ATAD3C, ATP1A1, ATP2A2, ATP5F1A, ATP5F1B, ATP5F1C, ATP5MK, AURKA, AURKB, AURKC, BAG2, BAG3, BAG5, BANF1, BARD1, BASP1, BCL2L11, BCLAF1, BIRC5, BRCA2, BRD1, BRD4,
BRIX1, BSG, BTBD2, BUB1B, C1QBP, CALM1, CALU, CBLN4, CBX3, CBX5, CCDC8, CCT2, CCT3, CCT4, CCT6A, CCT7, CCT8, CDC14B, CDC20, CDC25A, CDC27, CDC37, CDC42EP1, CDC42SE2, CDC5L,
CDC73, CDCA8, CDK5RAP2, CDKN2A, CENPA, CEP131, CEP152, CEP170, CEP170P1, CEP192, CHERP, CHMP4C, CIB1, CIC, CIT, CLINT1, CLPB, CLTC, CLTCL1, CMYA5, CNTNAP4, CNTRL, CORO1C, COX5A, CPS1,
CRYBG3, CTDP1, CTNNB1, CUL1, CUL3, CUL7, CYC1, CYLD, DBN1, DCTN1, DCUN1D1, DDB1, DDX1, DDX17, DDX18, DDX21, DDX24, DDX46, DDX5, DDX50, DDX54, DES, DHX15, DHX30, DHX37,
DHX9, DLG5, DNAJA2, DNAJC10, DNAJC13, DNM1, DOCK7, DPM1, DSP, DTL, DUSP19, DUSP6, ECT2, EEF1A1P5, EGLN3, EIF4A1, EIF4EBP3, EIF4ENIF1, ELAVL1, ENDOG, ENG, ENTR1, EP300, EPPK1, ERBIN,
ERH, EVI5, EZR, FAM228B, FAR1, FASN, FBL, FBLL1, FBXL2, FBXO3, FBXW7, FIP1L1, FKBP5, FLII, FLNA, FLOT1, FMR1, FTH1, FTSJ3, FXR1, FZR1, G3BP1, G3BP2, GAD1, GAPDHS,
GBF1, GEMIN4, GFAP, GIGYF2, GRPEL1, GTF3C3, GTPBP4, H1-4, H2AC11, H2AC18, H2AC20, H2AC21, H2AC4, H2AZ1, H2BC1, H2BC21, H2BC8, H3-4, H3-5, H3C1, H3C14, H3C15, H4C1, HACD3, HACL2,
HAGH, HASPIN, HAUS6, HAX1, HBP1, HDAC5, HEATR5A, HECTD1, HERC2, HLA-C, HNRNPA1, HNRNPA2B1, HNRNPCL4, HNRNPF, HNRNPH2, HNRNPK, HNRNPM, HNRNPR, HNRNPU, HNRNPUL1, HRNR, HSD17B10, HSP90AA1, HSP90AA2P, HSP90AA4P,
HSP90AA5P, HSP90AB1, HSP90AB3P, HSP90AB4P, HSP90B1, HSPA1A, HSPA4L, HSPA5, HSPA7, HSPA9, HSPB1, HSPB8, HSPD1, HYOU1, IMPDH2, INCENP, IRS4, ITK, KIAA1586, KIF14, KIF20A, KIF23, KIF3A, KIF5B, KIFC3,
KLHL13, KLHL21, KLHL9, KRAS, LANCL1, LARP1, LATS1, LATS2, LIMA1, LMBR1L, LMNA, LNX1, LRPPRC, LRRK2, LYAR, MAEA, MAN2B1, MAP9, MAPK6, MAPKAP1, MAPRE1, MAPRE2, MAPRE3, MARK2, MATR3,
MDC1, MFHAS1, MIA3, MICU1, MKI67, MOGS, MRPL41, MRPS27, MSH6, MSRB3, MTCL2, MTMR1, MYBBP1A, MYC, MYH10, MYH11, MYH14, MYH9, MYL12B, MYL6, MYL9, MYO1A, MYO1B, MYO1C, MYO1E,
MYO1F, MYO1H, MYOM2, NANOS3, NAP1L1, NAT10, NCAPH, NDC80, NDUFA5, NDUFA9, NDUFS3, NFKB1, NIM1K, NINL, NLRP5, NMRAL1, NOC2L, NOLC1, NOP2, NOP56, NOP58, NPIPB15, NPM1, NRAS, NSL1,
NSUN2, NUBP2, NUF2, NUFIP2, NUP205, NUPR1, OBI1, OFD1, OGDH, OR9G1, OTOA, P4HB, PABPC1, PABPC1L, PABPC3, PABPC4, PABPC5, PCBP1, PCMTD1, PFKL, PFKM, PHB1, PHKB, PIH1D1, PKM,
PLEC, PLEKHA4, PLEKHA5, PLEKHG3, PLEKHO2, PLOD3, PNPLA5, POLDIP2, POTEJ, POTEKP, PPFIA1, PPIA, PPM1B, PPP1CA, PPP1CC, PPP1R13L, PPP2CA, PPP6C, PRC1, PRKDC, PRKN, PRPF3, PRRC2C, PSMA3, PSMC2,
PSMC3, PSMD2, PSMD3, PTPA, PUM1, QPCTL, RAB12, RACGAP1, RACK1, RAD52, RAF1, RALGAPA2, RASSF1, RAVER1, RB1, RBM12B, RBM14, RBM28, RBMX, RC3H2, RCC2, RCN3, RIC8A, RIF1, RIPK4,
RNF213, ROGDI, RPA1, RPA2, RPAP3, RPL10, RPL10A, RPL10L, RPL11, RPL12, RPL13, RPL13A, RPL13AP3, RPL14, RPL15, RPL17, RPL18, RPL18A, RPL19, RPL21, RPL22, RPL23A, RPL26, RPL26L1, RPL27,
RPL27A, RPL29, RPL3, RPL31, RPL32, RPL34, RPL35, RPL36, RPL37, RPL3L, RPL4, RPL5, RPL6, RPL7, RPL7A, RPL8, RPL9, RPLP0, RPLP1, RPLP2, RPS10, RPS10P5, RPS11, RPS12, RPS13,
RPS14, RPS15, RPS16, RPS17, RPS18, RPS19, RPS2, RPS20, RPS23, RPS24, RPS25, RPS26P11, RPS27, RPS29, RPS3, RPS3A, RPS4X, RPS4Y1, RPS4Y2, RPS5, RPS6, RPS7, RPS8, RPS9, RRP12,
RSL1D1, RUVBL1, RUVBL2, S100A8, SART3, SCO1, SDHA, SEC16A, SEC22B, SEL1L, SEPTIN1, SERBP1, SETD2, SETX, SF3B1, SF3B4, SGO1, SHARPIN, SIRT5, SKA1, SKA3, SKP1, SKP2, SLC25A1, SLC25A11,
SLC25A13, SLC25A22, SLC25A6, SLC3A2, SLC7A5, SMARCC1, SNAPC4, SNW1, SNX2, SQSTM1, SRRM1, SRSF3, SRSF7, SSBP1, SSR4, STIP1, STK3, STK4, SUGP2, SUGT1, SURF4, SURF6, SUZ12, SYNCRIP, TACC1,
TAF1, TBC1D2B, TBC1D4, TCEAL4, TCF23, TCP1, TECR, TEX10, TFG, TIMM21, TLK1, TMCO1, TMOD3, TNNC2, TOP2A, TOR1A, TP53, TPBG, TPM2, TPM3, TPM4, TPX2, TRAP1, TRIM28, TRIP13,
TRRAP, TSPAN10, TTK, TUBA1A, TUBA1C, TUBB, TUFM, UBASH3B, UBB, UBC, UBE2I, UBR4, UBR5, UNC80, UPF1, USP14, USP35, USP39, UTP14C, UTP4, UTS2, VCP, VIM, WDR18, WDR62,
XIRP1, XPNPEP3, XPO1, XRCC5, XRCC6, XRN2, YBX1, YBX3, ZBP1, ZC3HAV1, ZFP30, ZNF148, ZNF408, ZNF415, ZNF438, ZNF782, ZZEF1
